Organism: Homo sapiens
Source: Human Phenotype Ontology gene annotations

Genes with this phenotype in their diseases (12):
- GJB2 (gap junction protein beta 2): KID syndrome (ORPHA:477, frequent)
- HGF (hepatocyte growth factor): autosomal recessive nonsyndromic hearing loss 39 (OMIM:608265)
- GJB6 (gap junction protein beta 6): KID syndrome (ORPHA:477, frequent)
- CDH23 (cadherin related 23): autosomal recessive nonsyndromic hearing loss 12 (OMIM:601386, 6/6)
- GIPC3 (GIPC PDZ domain containing family member 3): autosomal recessive nonsyndromic hearing loss 15 (OMIM:601869, 2/2)
- ADCY1 (adenylate cyclase 1): autosomal recessive nonsyndromic hearing loss 44 (OMIM:610154)
- RIPOR2 (RHO family interacting cell polarization regulator 2): autosomal recessive nonsyndromic hearing loss 104 (OMIM:616515, 6/6)
- ESPN (espin): Usher syndrome, type 1M (OMIM:618632, 5/5)
- IARS2 (isoleucyl-tRNA synthetase 2, mitochondrial): Cataract-growth hormone deficiency-sensory neuropathy-sensorineural hearing loss-skeletal dysplasia syndrome (ORPHA:436174, very frequent)
- MARVELD2 (MARVEL domain containing 2): autosomal recessive nonsyndromic hearing loss 49 (OMIM:610153)
- IGF1 (insulin like growth factor 1): Growth delay due to insulin-like growth factor type 1 deficiency (ORPHA:73272, very frequent)
- TIMM8A (translocase of inner mitochondrial membrane 8A): Mohr-Tranebjaerg syndrome (ORPHA:52368, frequent)

Phenotype: Prelingual sensorineural hearing impairment
A form of sensorineural deafness with either congenital onset or infantile onset, i.e., before the acquisition of speech.
Identifier: HP:0000399
Synonyms: Deafness, sensorineural, prelingual; Prelingual sensorineural deafness
Parent terms: is a Childhood onset sensorineural hearing impairment
